# X-linked distal spinal muscular atrophy type 3

Organism: Homo sapiens
Source: Orphanet rare diseases and associated genes

X-linked distal spinal muscular atrophy type 3 is a rare distal hereditary motor neuropathy characterized by slowly progressive atrophy and weakness of distal muscles of hands and feet with normal deep tendon reflexes or absent ankle reflexes and minimal or no sensory loss, sometimes mild proximal weakness in the legs and feet and hand deformities in males.

Associated genes (1):
- ATP7A (ATPase copper transporting alpha): disease-causing germline mutation(s), PMID:20170900

Identifier: ORPHA:139557
Parent terms: is a Disorder of copper metabolism; is a Neurometabolic disease; is a X-linked distal hereditary motor neuropathy
